CXCL12 (Homo sapiens): relations recorded in curated interaction databases

CXCL12 interacts with CCL11 (IntAct/BioGRID) [PMID 28381538]; CCL13 (IntAct/BioGRID) [PMID 28381538]; CCL20 (IntAct/BioGRID) [PMID 28381538]; CCL21 (IntAct/BioGRID) [PMID 28381538]; CCL25 (IntAct/BioGRID) [PMID 28381538]; CCL26 (IntAct/BioGRID) [PMID 28381538]; CCL28 (IntAct/BioGRID) [PMID 28381538]; CCL5 (IntAct/BioGRID) [PMID 28381538]; CCR10 (DIP) [PMID 10725697]; CCR4 (DIP) [PMID 10556181, 11527993]; CD4 (HPRD) [PMID 10600606]; CTSG (HPRD) [PMID 11241273]; CXCL10 (IntAct/BioGRID) [PMID 28381538]; CXCL11 (IntAct/BioGRID) [PMID 28381538]; CXCL14 (IntAct/BioGRID) [PMID 28381538]; CXCL17 (IntAct/BioGRID) [PMID 28381538]; CXCL2 (IntAct/BioGRID) [PMID 28381538]; CXCL6 (IntAct/BioGRID) [PMID 28381538]; CXCL9 (IntAct/BioGRID) [PMID 28381538]; CXCR4 (BIND/BioGRID/HPRD) [PMID 10233851, 15183061, 21757744, 25495026]; DAZAP2 (IntAct/BioGRID) [PMID 21988832]; DDX39A (BioGRID) [PMID 32393512]; DPP4 (IntAct/HPRD) [PMID 11390394, 18275857, 21314817]; DPP8 (IntAct) [PMID 18275857]; ELANE (HPRD) [PMID 12068293].
CXCL12 interacts with FBXO7 (BioGRID) [PMID 27503909]; FN1 (BioGRID/HPRD) [PMID 11023498]; HMGB1 (BioGRID) [PMID 25495026]; ITGAV (BioGRID) [PMID 23381805]; MAPT (IntAct) [PMID 35063084]; MMP2 (HPRD) [PMID 11571304]; PDIA6 (IntAct/BioGRID) [PMID 30021884]; PF4 (IntAct/BioGRID) [PMID 10233851, 28381538]; PF4V1 (IntAct/BioGRID) [PMID 28381538]; PPBP (IntAct/BioGRID) [PMID 28381538]; VCAN (BioGRID) [PMID 11083865]; XCL1 (IntAct/BioGRID) [PMID 28381538]; XCL2 (IntAct/BioGRID) [PMID 28381538].